Set: INFORMATION PROCESSING SPEED
Species: Homo sapiens
Database: Enrichr library GWAS Catalog 2025
Set type: genes mapped to variants associated with a trait
Resource: https://www.ebi.ac.uk/gwas

Genes (16):
- ATRNL1 (attractin like 1)
- CADM2 (cell adhesion molecule 2)
- CRTC3 (CREB regulated transcription coactivator 3)
- DCDC2 (doublecortin domain containing 2)
- DNAI2 (dynein axonemal intermediate chain 2)
- DRD2 (dopamine receptor D2)
- FAM110C (family with sequence similarity 110 member C)
- KCTD2 (potassium channel tetramerization domain containing 2)
- MYRIP (myosin VIIA and Rab interacting protein)
- NRSN1 (neurensin 1)
- PAX3 (paired box 3)
- PKNOX1 (PBX/knotted 1 homeobox 1)
- SHLD1 (shieldin complex subunit 1)
- SPATA7 (spermatogenesis associated 7)
- TMEM245 (transmembrane protein 245)
- TRIB3 (tribbles pseudokinase 3)
